Organism: Gallus gallus
Source: Gene Ontology annotations
Aspect: biological process
Evidence codes: IEA electronic annotation

Genes annotated directly (1):
- ZC3H12A (zinc finger CCCH-type containing 12A): involved in, IEA

GO term: negative regulation of cardiac muscle contraction
Any process that stops, prevents, or reduces the frequency, rate or extent of cardiac muscle contraction.
Identifier: GO:0055118
Parent terms: is a negative regulation of heart contraction; is a negative regulation of striated muscle contraction; is a regulation of cardiac muscle contraction
Regulates: negatively regulates cardiac muscle contraction
